Organism: Nakaseomyces glabratus CBS 138
Source: Gene Ontology annotations
Aspect: molecular function
Evidence codes: IEA electronic annotation

Genes annotated directly (1):
- CAGL0A00847g: contributes to, IEA

GO term: tRNA-specific adenosine-34 deaminase activity
Catalysis of the reaction: adenosine34 in tRNA + H2O + H+ = inosine34 in tRNA + NH4+.
Identifier: GO:0052717
Synonyms: tRNA(Ala)-A34 deaminase activity
Parent terms: is a tRNA-specific adenosine deaminase activity
